# gambling

Organism: Homo sapiens
Source: Harmonizome dataset GeneRIF Biological Term Annotations
Set type: biological term
Association: gene-biological term associations from literature-supported statements describing functions of genes
Measurement: association by literature curation

An activity distinguished primarily by an element of risk in trying to obtain a desired goal, e.g., playing a game of chance for money. (Experimental Factor Ontology, EFO_0004699)

Genes (14):
- ATXN1 (ataxin 1)
- BDNF (brain derived neurotrophic factor)
- COMT (catechol-O-methyltransferase)
- CRHR1 (corticotropin releasing hormone receptor 1)
- CRHR2 (corticotropin releasing hormone receptor 2)
- DRD2 (dopamine receptor D2)
- DRD3 (dopamine receptor D3)
- DRD4 (dopamine receptor D4)
- GRIN2B (glutamate ionotropic receptor NMDA type subunit 2B)
- HTR2A (5-hydroxytryptamine receptor 2A)
- MT1X (metallothionein 1X)
- SLC6A3 (solute carrier family 6 member 3)
- SLC6A4 (solute carrier family 6 member 4)
- VLDLR (very low density lipoprotein receptor)
